# USF2 (upstream transcription factor 2, c-fos interacting) (part 4 of 6)

Organism: Homo sapiens
Source: UniBind robust binding sites
Method: ChIP-seq peaks with a well-placed motif match, within 1000 bases of a transcription start site; from most of the collection's experiments

Genes with a site, most supported first, continued:
LOC100507547 ENSG00000285085 PSMB8-AS1 PSMB8 PSMB9 LINC03219 ENSG00000289559 HLA-DMA ENSG00000248993 SLC39A7 RNY4P10 RXRB MIR219A1 RING1 ENSG00000288751 ENSG00000289975 HCG25 MIR6834 ZBTB9 ENSG00000274259 LEMD2 ENSG00000288879 ANKS1A DEF6 PPARD
FANCE LHFPL5 KCTD20 PXT1 BTBD9 GLO1 ENSG00000218986 TUBBP9 TFEB TOMM6 BYSL MED20 ENSG00000288721 RPL7L1 GNMT PEX6 AL136304.1 PTK7 ENSG00000245261 TTBK1 ABCC10 TJAP1 YIPF3 POLR1C MRPS18A
LOC105375070 ENSG00000231881 TMEM63B MRPL14 DRC5 CDC5L SUPT3H ENPP5 EFHC1 PAQR8 TRAM2 TRAM2-AS1 GSTA4 RN7SK CILK1 AL034374.1 ENSG00000231441 KIAA1586 ZNF451 LMBRD1 SDHAF4 SMAP1 KHDC1 CGAS MTO1
COX7A2 SENP6 MYO6 HMGN3 PGM3 RWDD2A SNAP91 SNX14 RPL7P29 SLC35A1 ORC3 RARS2 UBE2J1 BACH2 ENSG00000260271 MANEA MANEA-DT UFL1 ENSG00000233797 HACE1 ENSG00000271099 BEND3 SNX3 ENSG00000286562 CEP57L1
SMPD2 PPIL6 AMD1 GTF3C6 TUBE1 FAM229B DSE RWDD1 ENSG00000289304 GOPC MAN1A1 AL078600.1 TBC1D32 PKIB NCOA7 TRMT11 SLC18B1 RPS12 SGK1 HBS1L LOC124901405 MYB AHI1 AHI1-DT MTFR2
BCLAF1 LOC124901408 IL20RA HECA TXLNB LINC01625 HIVEP2 AIG1 LTV1 SF3B5 FBXO30 EPM2A-DT PPIL4 GINM1 PCMT1 LRP11 RAET1E-AS1 RAET1E RAET1G ULBP2 ULBP3 CNKSR3 LOC101928868 ENSG00000288520 SCAF8
ZDHHC14 AL117344.2 DYNLT1 EZR-AS1 SOD2 ACAT2 SOD2-OT1 AL109933.5 RPS6KA2 RNASET2 ENSG00000249141 ENSG00000272980 Z94721.3 LINC01558 PHF10 AL354892.1 AL354892.2 LINC00574 FAM120B PSMB1 SUN1 ADAP1 GPER1 INTS1 MAFK
PSMG3 PSMG3-AS1 CHST12 SDK1 RADIL RNF216P1 ENSG00000273084 FBXL18 ACTB EIF2AK1 AC004895.1 USP42 FAM220A SMIM10L3 INTS15 ZNF12 ENSG00000290835 RPA3 COXFA4 AC007029.1 AC006482.1 HDAC9 AC003986.3 POLR1F CDCA7L
ENSG00000105889 KLHL7 ENSG00000230658 GPNMB TRA2A FAM221A AC006026.3 GSDME OSBPL3 SNX10 HOXA-AS3 TAX1BP1 TAX1BP1-AS1 SCRN1 PLEKHA8 GGCT MINDY4 ENSG00000237004 KBTBD2 DPY19L1 STARD3NL SUGCT-AS1 ENSG00000290065 STK17A COA1
POLR2J4 ENSG00000273432 ENSG00000290872 PGAM2 AC017116.1 MIR6838 POLM POLD2 YKT6 ZMIZ2 H2AZ2 H2AZ2-DT SEC61G SEC61G-DT EGFR LANCL2 VOPP1 SUMF2 CHCHD2 ZNF138 ZNF92 ENSG00000272693 ASL CRCP ENSG00000290090
LINC00174 LINC03011 RABGEF1P1 KCTD7 ENSG00000284461 RABGEF1 AC027644.3 TMEM248 SBDS SBDSP1 POM121 AC211476.2 FZD9 STX1A CLDN4 METTL27 ELN ELN-AS1 LIMK1 HIP1 YWHAG SEMA3C TMEM243 CROT TP53TG1
ENSG00000273623 ENSG00000276185 AC003991.1 DPY19L2P4 STEAP1 STEAP2 STEAP2-AS1 ENSG00000105793 ENSG00000280440 FZD1 PEX1 RBM48 FAM133B CASD1 ENSG00000284707 TECPR1 SMURF1 PDAP1 BUD31 ATP5MF ATP5MF-PTCD1 ZKSCAN5 ZSCAN25 TRIM4 ZNF3
COPS6 MBLAC1 AC073842.2 LRCH4 FBXO24 PCOLCE-AS1 TFR2 POP7 AP1S1 ZNHIT1 ENSG00000232445 COL26A1 CUX1 SH2B2 PRKRIP1 RASA4 PMPCB RELN ORC5 DLD LAMB1 LOC128031837 ENSG00000288640 GPR85 TES
ENSG00000279086 ENSG00000273571 TSPAN12 ING3 GPR37 POT1 ENSG00000224897 ENSG00000240790 RBM28 RNU7-27P FLNC ATP6V1F FLNC-AS1 LINC03008 TMEM209 SSMEM1 PODXL ENSG00000273297 AKR1B1 AGBL3 TMEM140 TRIM24 ZC3HAV1L IFT56 KLRG2
ENSG00000103200 MKRN1 SSBP1 WEE2-AS1 TRBV13 TAS2R62P TPK1 CUL1 AC005229.4 GHET1 ZNF282 ZNF212 LOC155060 AC073314.1 ENSG00000288997 CDK5 NUB1 PRKAG2 PAXIP1 PAXIP1-DT HTR5A LMBR1 DNAJB6 MIR595 PTPRN2
DYNC2I1 FBXO25 ERICH1 AC100810.3 CLN8-AS1 MCPH1 MCPH1-DT AC018398.1 FAM86B3P TNKS MSRA ENSG00000260093 AC034111.2 XKR6 ENSG00000269954 MICU3 ENSG00000289225 VPS37A CNOT7 SLC7A2 PSD3 SH2D4A INTS10 DMTN NUDT18
PPP3CC PDLIM2 EGR3 RHOBTB2-AS1 TNFRSF10B TNFRSF10A TNFRSF10A-DT R3HCC1 ENTPD4 ENSG00000253390 NKX2-6 AC012574.1 DPYSL2 RNU6-1276P ESCO2 PBK LOC100130612 MIR4287 KIF13B DUSP4 ENSG00000285601 SARAF AC044849.1 GSR ENSG00000247134
TTI2 PLPBP EIF4EBP1 BAG4 LSM1 DDHD2 AC084024.4 TACC1 AC087518.1 ANK1 ENSG00000289514 ENSG00000289603 AP3M2 AC103724.3 SLC20A2 SMIM19 RNF170 HOOK3 MIR4469 HGSNAT SPIDR CEBPD MCM4 PRKDC PCMTD1
ENSG00000228801 AC064807.3 RB1CC1 ENSG00000288818 LOC105375840 TGS1 TMEM68 LOC101929488 SDCBP NSMAF AC105150.1 CHD7 AC022182.1 GGH TTPA YTHDF3 ENSG00000270673 MTFR1 PDE7A ENSG00000245910 CSPP1 COPS5 TRAM1 LACTB2-AS1 TERF1
RDH10 UBE2W ENSG00000258677 ENSG00000286113 PKIA ZBTB10 AC009812.1 FABP5 ENSG00000254027 IMPA1 ZFAND1 RALYL WWP1 RIPK2 PARAIL OSGIN2 C8orf88 PIP4P2 TRIQK RBM12B RBM12B-DT RBM12B-AS1 CFAP418 CFAP418-AS1 CPQ
TSPYL5 KCNS2 COX6C AC105328.1 POLR2K RNF19A ANKRD46 RRM2B ENSG00000246263 AZIN1 ENSG00000289653 ENSG00000253320 LRP12 OXR1 EXT1 SNTB1 ENSG00000272502 ZHX2 ENSG00000272384 C8orf76 ATAD2 KLHL38 AC100871.2 TMEM65 NDUFB9
TATDN1 SQLE SQLE-DT TRIB1 ENSG00000253111 LRATD2 PCAT2 CASC11 MYC MIR1207 EFR3A NDRG1 ST3GAL1 ENSG00000261220 ENSG00000289050 CHRAC1 DENND3 DENND3-AS1 ARC JRK THEM6 LNCOC1 AC108002.1 LYNX1 LYNX1-SLURP2
TOP1MT RHPN1 RHPN1-AS1 MAFA PYCR3 ZNF623 ENSG00000287222 EXOSC4 AC109322.1 ENSG00000290230 GPAA1 MAF1 MROH1 DGAT1 FBXL6 SLC52A2 CPSF1 AC233992.3 VPS28 PPP1R16A LRRC24 ARHGAP39 ZNF251 MIR6850 ZNF7
ZNF250 ZNF252P-AS1 ZNF252P C8orf33 KANK1 VLDLR VLDLR-AS1 RFX3 ENSG00000232104 ENSG00000288963 ERMP1 GLDC AL161449.2 BNC2 CNTLN SAXO1 RRAGA RPS6 MLLT3 FOCAD CAAP1 ACO1 APTX DNAJA1 B4GALT1-AS1
UBAP1 NUDT2 KIF24 DNAI1 FAM219A IL11RA PHF24 DNAJB5 DNAJB5-DT UNC13B LOC101926948 CREB3 TLN1 MIR6853 SPAG8 TMEM8B HINT2 RECK GLIPR2 GNE RNF38 TOMM5 ENSG00000256966 EXOSC3 DCAF10
SHB ENSG00000255872 ALDH1B1 FXN ENSG00000285130 TJP2 PTAR1 KLF9 ZFAND5 ENSG00000288865 VPS13A VPS13A-AS1 PSAT1 TLE1 TLE1-DT UBQLN1 UBQLN1-AS1 KIF27 HNRNPK ISCA1 CTSL ENSG00000287750 LINC02843 ENSG00000229694 LOC105379829
ENSG00000289123 NFIL3 ENSG00000225511 ENSG00000290644 IARS1 BICD2 CARD19 LOC101927993 NINJ1 ZNF169 LINC02603 MIR6081 HABP4 PRXL2C AL590705.1 ENSG00000254483 SUGT1P4-STRA6LP TDRD7 AL512590.3 XPA TRIM14 ANKS6 SEC61B ALG2 AL359710.1
STX17 ENSG00000255145 ERP44 INVS ZNF189 MRPL50 ALDOB ENSG00000270982 AL359182.1 ABCA1 CT70 FSD1L TMEM38B RAD23B ENSG00000289987 ELP1 ABITRAM CTNNAL1 DNAJC25 DNAJC25-GNG10 LRRC37A5P HSDL2 KIAA1958 ENSG00000230185 ALAD
ENSG00000227482 AKNA TRIM32 ASTN2 FBXW2 B3GALT9 RAB14 AL513122.2 GGTA1 NEK6 OLFML2A WDR38 RPL35 ARPC5L ENSG00000289285 GOLGA1 SCAI GAPVD1 PBX3 ZNF79 NIBAN2 STXBP1 TTC16 PTRH1 CDK9
MIR3960 MIR2861 NAIF1 DNM1 GOLGA2 SWI5 SLC27A4 CERCAM SPTAN1 LOC101929270 PKN3 ZDHHC12 ENSG00000223478 ZER1 LRRC8A KYAT1 SH3GLB2 ENSG00000226355 ASB6 PRRX2 TOR1B ENSG00000288956 FNBP1 AL136141.1 GPR107
ENSG00000289226 NCS1 ABL1 LAMC3 PRRC2B UCK1 RAPGEF1 BARHL1 SURF4 STKLD1 SLC2A6 MYMK ADAMTSL2 VAV2 RNU6ATAC ENSG00000279929 LINC02846 CCDC187 SNAPC4 SEC16A C9orf163 RABL6 ENSG00000148362 NPDC1 ENTPD2
SSNA1 ANAPC2 NELFB BX255925.1 ENTPD8 EHMT1 ARRDC1-AS1 ENSG00000169093 AKAP17A LINC00102 STS PUDP MIR4767 HCCS HCCS-DT MSL3 ENSG00000282840 TMSB4X ZRSR2 RBBP7 REPS2 NHS SCML1 SCML2 PPEF1
PHKA2 ENSG00000286724 PDHA1 SH3KBP1 SMS EIF2S3 POLA1 RPGR CXorf38 MED14 ENSG00000234636 ENSG00000288759 SYN1 UXT UXT-AS1 ZNF182 SPACA5 SLC38A5 FTSJ1 TBC1D25 SUV39H1 SLC35A2 SYP PPP1R3F MAGED2
AMER1 AL356317.2 LAS1L MSN EFNB1 SNX12 ERCC6L ATRX TAF9B CSTF2 RNF128 ENSG00000289923 ACSL4 ENSG00000289365 TMEM164 SLC25A43 UBE2A RPL39 LOC107985694 APLN ZDHHC9 ZNF280C PHF6 HPRT1 RTL8A
ENSG00000228372 ZNF449 ZNF75D MAP7D3 ARHGEF6 ZIC3 CSAG1 MAGEA12 CSAG4 PNMA3 BCAP31 PLXNB3 IDH3G SSR4 HCFC1 TMEM187 EMD LAGE3 VAMP7 UTY MTCO3P12 MTATP8P1 MTATP6P1 ENSG00000225880 LINC01128
ENSG00000230021 FAM41C SAMD11 NOC2L PLEKHN1 AL645608.1 ENSG00000217801 C1orf159 LINC01342 MIR429 AL390719.2 TTLL10 TTLL10-AS1 TNFRSF4 AL162741.1 UBE2J2 AL139287.1 AURKAIP1 ENSG00000225905 ANKRD65 VWA1 ATAD3A TMEM240 CDK11B FO704657.1
CDK11A ENSG00000227775 AL590822.1 SKI LOC124903824 ENSG00000238164 TTC34 WRAP73 ENSG00000227589 TP73-AS2 GFOD3P AL365330.1 RNF207 ENSG00000226944 ICMT ICMT-DT HES2 ESPN MIR4252 TNFRSF25 NOL9 TAS1R1 KLHL21 ENSG00000237728 VAMP3
Z98884.2 ENSG00000270330 PARK7 ENSG00000227634 SPSB1 PIK3CD CLSTN1 CTNNBIP1-AS1 CTNNBIP1 LZIC NMNAT1 AL357140.2 PEX14 CASZ1 TARDBP MTOR DISP3 AL590989.1 FBXO6 RNU5E-1 AL021155.5 RNU5E-4P KIAA2013 MFN2 AL096840.2
RPL23AP89 VPS13D LINC02766 DHRS3 ENSG00000288927 AC254633.1 AL031283.3 AGMAT PLEKHM2 ENSG00000224459 UQCRHL CLCNKB AL451042.1 AL109627.1 CROCCP3 RNU1-1 AL137802.2 AL137802.1 ENSG00000268869 RNU1-5P LOC107985101 LOC105376805 ATP13A2 ENSG00000288636 PADI2
PADI4 PADI6 RCC2-AS1 ACTL8 MIR4695 AKR7A3 CAPZB RNU4-28P ENSG00000226664 RPS4XP4 HP1BP3 ENSG00000236936 ECE1 NBPF3 CDC42 ENSG00000285752 EPHB2 LUZP1 ENSG00000289014 ZNF436 ZNF436-AS1 E2F2 RPL11 ELOA-AS1 PNRC2
STPG1 ENSG00000284657 AL031432.3 LDLRAP1 MTFR1L AL020996.1 AUNIP AL033528.2 ENSG00000223624 SH3BGRL3 RPS6KA1 ZDHHC18 GPN2 NR0B2 TRNP1 WDTC1 ENSG00000224311 MAP3K6 ENSG00000231207 LOC105376892 PPP1R8 ENSG00000286433 XKR8 AL512288.1 EYA3
ENSG00000270605 AL353622.2 PHACTR4 ENSG00000279443 RAB42 AL360012.1 RNU11 GMEB1 AC092265.1 AL161638.2 LINC01778 PUM1 SNRNP40 ZCCHC17 FABP3 HCRTR1 COL16A1 AL354919.1 TMEM39B AL445248.1 CCDC28B IQCC ENSG00000224066 DCDC2B FAM167B
HDAC1 TSSK3 FAM229A S100PBP YARS1 TMEM54 ENSG00000278997 ZSCAN20 CSMD2 GPR199P TMEM35B ENSG00000284773 ZMYM4 NCDN KIAA0319L TFAP2E CLSPN EVA1B LSM10 OSCP1 GRIK3 MIR6732 ENSG00000232273 DNALI1 ENSG00000237749
RSPO1 CDCA8 EPHA10 MANEAL LINC01343 MYCBP PPIEL SNORA55 HEYL NT5C1A HPCAL4 PPIE BMP8B LOC101929536 MYCL ZMPSTE24 ENSG00000259943 ZFP69B-DT ZFP69 ZNF684 RIMS3 KCNQ4 SCMH1-DT ZNF691 ZNF691-DT
ATP6V0CP4 AC099795.1 CDC20 CDC20-DT PTPRF KDM4A ENSG00000284989 ARTN DMAP1 ERI3 RNF220 TMEM53 ARMH1 PTCH2 LINC01144 TOE1 MUTYH MMACHC CCDC163 NASP ENSG00000289407 TMEM69 KLHL27 FAAH MKNK1
EFCAB14 ENSG00000290081 PDZK1IP1 TAL1 STIL FOXD2 TRABD2B BEND5 ELAVL4 ENSG00000290102 RNF11 EPS15-AS1 SLC25A6P3 RAB3B ENSG00000233664 ZYG11B RPS13P2 ZYG11A ECHDC2 SCP2 SLC1A7 CPT2 MAGOH MAGOH-DT LRP8
ENSG00000225675 ENSG00000226938 GLIS1 YIPF1 AL357673.2 DHCR24 ENSG00000233203 AC096536.2 PCSK9 MTCO2P34 LINC01767 PLPP3 OMA1 AL035411.3 TACSTD2 LOC101926907 ENSG00000290013 ENSG00000237352 NFIA-AS1 TM2D1 KANK4 USP1 ENSG00000270549 DOCK7 DOCK7-DT
LINC00466 ITGB3BP EFCAB7 PGM1 CACHD1 ENSG00000234784 LINC01359 AL357078.2 DNAJC6 ENSG00000290094 AC119800.1 SLC35D1 IL12RB2 ENSG00000238139 LRRC7-AS1 LRRC40 SRSF11 AL353771.1 ANKRD13C ANKRD13C-DT CTH NEGR1 AL513166.1 LRRIQ3 FPGT
FPGT-TNNI3K RABGGTB SNORD45C AK5 NEXN NEXN-AS1 GIPC2 PRKACB ENSG00000271576 SAMD13 ENSG00000240520 CTBS ENSG00000284882 LPAR3 MCOLN3 BCL10 ENSG00000223653 AC092807.2 AC092807.3 COL24A1 SH3GLB1 CLCA4-AS1 SELENOF LINC01140 LMO4
ENSG00000286758 LRRC8C LRRC8C-DT ENSG00000271949 LINC02788 ENSG00000225446 HFM1 TGFBR3 BTBD8 GFI1 H3P3 ENSG00000289544 MTF2 TMED5 CCDC18 FNBP1L ENSG00000224093 ABCD3 AC118469.2 F3 ENSG00000288736 SLC44A3 RWDD3 RWDD3-DT DPYD
MIR137HG MIR137 MIR2682 ENSG00000288810 AC104453.1 SNX7 ENSG00000280040 SLC35A3 AC118553.1 ENSG00000283761 DBT ENSG00000230287 AC099670.3 S1PR1 RNPC3 RNPC3-DT PRMT6 VAV3 SLC25A24 AL359258.2 ENSG00000280186 EEIG2 HENMT1 AL160171.1 FNDC7
CLCC1 TAF13 TMEM167B TMEM167B-DT ELAPOR1 CELSR2 PSRC1 SORT1 CYB561D1 ENSG00000228703 GSTM4 STRIP1 LOC105378895 ENSG00000273373 ENSG00000283999 KCNA2 LRIF1 AL360270.3 CHI3L2 AL390195.1 RAP1A KCND3 LINC01750 CTTNBP2NL ST7L
CAPZA1 RHOC ENSG00000224167 PHTF1 DCLRE1B AP4B1 HIPK1 HIPK1-AS1 SYT6 LOC112268234 VANGL1 SLC22A15 ATP1A1-AS1 AL136376.1 IGSF3 MIR320B1 FTH1P22 MAN1A2 WDR3 GDAP2 AL359915.1 LINC01780 REG4 NOTCH2P1 NBPF26
NOTCH2NLR RNVU1-19 AC253572.2 AC244453.2 RNVU1-2A LINC01145 AC245014.1 PIAS3 ENSG00000244619 PEX11B GNRHR2 POLR3GL ANKRD34A LOC124904634 PRKAB2 ENSG00000180867 AC242426.2 CHD1L LOC391092 GPHRB NBPF11 RNVU1-21 MIR5087 RNVU1-3 ENSG00000206828
LINC00869 LOC124904411 H2BC21 H2AC20 H2AC21 TARS2 FALEC ADAMTSL4 ENSG00000203804 ENSG00000289457 GOLPH3L CTSS RNU6-1309P CERS2 ANXA9 PRUNE1 MINDY1 C1orf56 CDC42SE1 MLLT11 GABPB2 AL592424.1 TIPE2 VPS72 ZNF687
ZNF687-AS1 RN7SL444P PI4KB AL391069.3 TUFT1 AL365436.2 TDRKH TDRKH-AS1 S100A10 AL450992.1 S100A11 FLG-AS1 PRR9 S100A5 S100A3 S100A4 S100A16 S100A14 S100A1 S100A13 CHTOP ENSG00000271853 AL162258.2 ILF2 NPR1
SLC27A3 GATAD2B LOC101928059 AL358472.4 RAB13 ENSG00000285641 RPS27 HAX1 AQP10 IL6R-AS1 AL162591.2 CHRNB2 LOC107985206 KCNN3 ENSG00000289103 EFNA3 EFNA1 HCN3 DAP3 YY1AP1 ENSG00000203761 SYT11 KHDC4 RXFP4 LOC124900449
PMF1 PMF1-BGLAP TMEM79 SMG5 RHBG MEF2D IQGAP3 GPATCH4 AL590666.4 CRABP2 METTL25B ISG20L2 MRPL24 PRCC AL590666.5 NTRK1 ARHGEF11 ENSG00000286073 KIRREL1 LINC01704 CD1D IFI16 ACKR1 PIGM KCNJ10
IGSF8 DCAF8 DCAF8-DT PEX19 COPA NCSTN VANGL2 LY9 ITLN2 TSTD1 ENSG00000270149 ENSG00000228917 DEDD APOA2 TOMM40L HSPA6 FCRLA ATF6 ATF6-DT OLFML2B NOS1AP HSD17B7 RNA5SP63 PBX1 RXRG
ENSG00000224358 LOC100420658 AL359962.3 MPC2 DCAF6 GPR161 ENSG00000285622 BLZF1 NME7 FIRRM METTL18 SCYL3 ENSG00000288139 PRRX1 ENSG00000231424 FMO4 VAMP4 DNM3 KLHL20 RC3H1 RC3H1-DT AL137796.1 RALGPS2 ENSG00000273062 SOAT1
ENSG00000261831 CEP350 AL353708.1 LHX4 XPR1 IER5 ENSG00000289589 LINC01686 ENSG00000226570 COLGALT2 TSEN15 NIBAN1 SWT1 TRMT1L RGS2 AL357793.1 DENND1B NEK7 DDX59-AS1 KIF21B AL358473.1 IGFN1 AC103925.1 ENSG00000286600 PHLDA3
CSRP1 CSRP1-AS1 RNU6-501P ENSG00000235121 IPO9 IPO9-AS1 SHISA4 RNPEP GPR37L1 PTPN7 LGR6 UBE2T KDM5B ACTG1P25 ENSG00000291234 ENSG00000288925 ATP2B4 PPP1R15B ENSG00000288934 PIK3C2B LRRN2 CNTN2 RBBP5 DSTYK TMCC2
SLC45A3 NUCKS1 SLC26A9 AL713965.1 AVPR1B AVPR1B-DT RASSF5 EIF2D MAPKAPK2 IL20 ENSG00000271680 CD34 ENSG00000284237 ENSG00000224260 LAMB3 G0S2 IRF6 ENSG00000289700 AL034351.3 LINC00467 ENSG00000287033 RD3 AC105275.1 SLC30A1 LPGAT1
LPGAT1-AS1 NENF LOC105372906 AL590648.2 ENSG00000237980 NSL1 TATDN3 ENSG00000282718 VASH2 ANGEL2 RPS6KC1 LINC00538 ENSG00000250536 KCNK2 KCTD3 ESRRG GPATCH2 SPATA17 IARS2 MARK1 C1orf115 MTARC2 HLX ENSG00000289142 HLX-AS1
DUSP10 LINC02257 DISP1 TLR5 SUSD4 CAPN2 FBXO28 ENSG00000236773 NVL CNIH4 CNIH3 CNIH3-AS2 LBR ENAH ENSG00000289602 AC099066.1 AL591895.1 ACBD3 MIXL1 LIN9 ENSG00000275406 STUM ITPKB LOC124904530 ENSG00000237193
LOC105373289 C1orf35 IBA57-DT OBSCN TRIM11-AS1 RNA5SP18 RHOU ENSG00000229840 CCSAP ENSG00000288862 ENSG00000290037 NUP133 ENSG00000223635 ENSG00000224407 FAM89A TRIM67 RNA5SP80 EGLN1 DISC1 AL353052.2 SIPA1L2 MAP3K21 LINC01354 ENSG00000288760 LINC01132
ENSG00000289377 RBM34 ENSG00000289114 AL139161.1 ERO1B EDARADD CHRM3 AL359764.2 KMO MAP1LC3C PLD5 LINC01347 SDCCAG8 CEP170 AKT3 LINC02774 ENSG00000225401 ADSS2 CYCSP5 KIF26B ENSG00000230813 ENSG00000235021 ZNF670-ZNF695 ZNF670 LINC02897
RNA5SP82 TRIM58 ENSG00000226191 ENSG00000289367 PGBD2 ZMYND11 DIP2C-AS1 GTPBP4 AL359878.1 ADARB2 ENSG00000234556 PFKP LINC00703 ENSG00000291045 ENSG00000232807 RBM17 MIR3155A MIR3155B LOC105376387 LINC02642 CELF2 ECHDC3 PROSER2 ENSG00000289395 OPTN
CCDC3 ENSG00000289266 MCM10 SEPHS1 ENSG00000289585 PRPF18 MIR4293 FAM171A1 ITGA8 MINDY3 PTER C1QL3 AL353576.1 HACD1 LINC02643 MIR1915 DNAJC1 AL158211.3 PIP4K2A ARMC3 ARHGAP21 GPR158 ENSG00000290423 ABI1 AL160291.1
LRRC37A6P ENSG00000215409 WAC ENSG00000254635 BAMBI ENSG00000232624 SVIL-AS1 LOC105376473 ENSG00000288874 LOC105376478 ENSG00000289898 LYZL2 ENSG00000228816 NRP1 CUL2 FZD8 MIR4683 ZNF33A ENSG00000225965 HSD17B7P2 ZNF37BP BMS1 LINC02623 RASGEF1A ENSG00000223746
ENSG00000237590 AL137026.3 TMEM72 AL353801.1 RASSF4 TMEM72-AS1 AL353801.3 ALOX5 ZFAND4 ENSG00000228702 PARGP1 TIMM23 BMS1P1 ENSG00000254929 ENSG00000290453 WDFY4 DRGX TIMM23B-AGAP6 TIMM23B PARG LOC100421009 ASAH2B CSTF2T ZWINT LOC124902546
IPMK AC016396.2 BICC1 AC067751.1 JMJD1C-AS1 ENSG00000224412 AL133551.1 HERC4 MYPN TET1 STOX1 KIFBP AIFM2 EIF4EBP2 NODAL SGPL1 ENSG00000289738 UNC5B UNC5B-AS1 SLC29A3 CHST3 SPOCK2 ASCC1 ANAPC16 DDIT4
DDIT4-AS1 ENSG00000231471 MCU NUDT13 PPP3CB PPP3CB-AS1 AC073389.1 BMS1P4-AGAP5 BMS1P4 ENSG00000290737 ENSG00000235316 SEC24C LOC124902453 NDST2 ENSG00000272916 ENSG00000237882 AC010997.3 RPS24 AL356753.1 ZMIZ1 ENSG00000259021 ENSG00000236217 TMEM254 ENSG00000230091 ENSG00000226659
AC069540.2 GHITM MIR346 GRID1 AL844892.2 RPL7AP8 AL157893.2 ENSG00000228055 ENSG00000231569 MINPP1 ENSG00000286445 AL138767.1 PAPSS2 STAMBPL1 ACTA2-AS1 ACTA2 IFIT3 IFIT5 SLC16A12 AL157400.1 KIF20B AL157400.3 ANKRD1 ENSG00000289512 FGFBP3
FGFBP3-AS1 BTAF1 CPEB3 MARCHF5 EXOC6 SLC35G1 PLCE1 PLCE1-AS1 HELLS PAWRP1 PDLIM1 ZNF518A AC021037.1 BLNK PIK3AP1 PGAM1 MORN4 PI4K2A CRTAC1 ENSG00000257582 NKX2-3 ENTPD7 AL133353.1 EBAG9P1 COX15
CUTC ENSG00000285932 DNMBP CWF19L1 BLOC1S2 HIF1AN SEMA4G MRPL43 TWNK KAZALD1 KAZALD1-DT ENSG00000288844 POLL DPCD FGF8 NPM3 OGA KCNIP2-AS1 KCNIP2 HPS6 GBF1 MIR146B C10orf95 SUFU RNU6-1231P
AS3MT PDCD11 ATP5MK CALHM2 CALHM1 ENSG00000289972 SH3PXD2A STN1 SFR1 CFAP43 GSTO1 ITPRIP CFAP58 CFAP58-DT ADD3-AS1 DUSP5 RBM20 ADRA2A ZDHHC6 VTI1A TCF7L2 CASP7 CCDC186 MIR2110 TDRD1
ENSG00000279796 ABLIM1 LOC101927692 FHIP2A TRUB1 ATRNL1 SHTN1 AC023283.1 RAB11FIP2 CASC2 LINC02944 MCMBP PLPP4 LINC02930 WDR11 WDR11-DT ATE1 ENSG00000226864 NSMCE4A PLEKHA1 HTRA1 FAM24B-CUZD1 C10orf88 AL357127.1 GPR26
OAT FAM53B EEF1AKMT2 ENSG00000258539 AL731577.2 ENSG00000289280 AL731571.1 MIR4296 LOC124900294 DOCK1 PTPRE C10orf143 STK32C LRRC27 INPP5A ENSG00000224758 RPL5P28 VENTX MIR202HG MIR202 ADAM8 CALY AL360181.1 PAOX ENSG00000254536
CYP2E1 AL161645.1 SYCE1 AL731769.2 SCGB1C1 MIR6743 PSMD13 PGGHG AC136475.3 IFITM5 PKP3 AC138230.1 HRAS LMNTD2 IRF7 DRD4 CD151 POLR2L CHID1 TOLLIP TOLLIP-DT ENSG00000285985 BRSK2 DUSP8 KRTAP5-AS1
KRTAP5-2 PRADX AC068580.5 TNNI2 AC051649.1 LSP1 TSPAN32 C11orf21 CD81-AS1 KCNQ1 SNORA54 CARS1 AC108448.3 AC108448.1 MRGPRE LOC101927708 ENSG00000284639 TRPC2 STIM1 STIM1-AS1 AC090587.2 MIR4687 RDXP1 TRIM21 ENSG00000291144
TRIM68 OR51D1 ENSG00000285498 HBB HBD ENSG00000229988 ENSG00000290652 ENSG00000229093 TRIM5 TRIM22 OR52N2 CCKBR ENSG00000270435 CAVIN3 LOC101927825 LOC124902623 APBB1 ENSG00000285338 MRPL17 ENSG00000254712 NLRP10 AKIP1 SCUBE2 DENND5A ZNF143
ZNF143-AS1 LOC124902827 SBF2 ADM EIF4G2 LOC101928053 ZBED5 ZBED5-AS1 MIR8070 USP47 ENSG00000255400 RASSF10 ENSG00000254670 AC013762.1 BMAL1 ENSG00000290083 COPB1 PDE3B CALCB CALCP INSC ENSG00000289116 C11orf58 AC124798.1 KCNJ11
KCNC1 SAAL1 ENSG00000255254 LDHC LDHAL6A TSG101 ENSG00000289499 ENSG00000254966 E2F8 ENSG00000255270 NAV2-AS3 ENSG00000279266 ENSG00000171714 GAS2 SVIP AC006299.1 LUZP2 LGR4 LGR4-AS1 LIN7C BDNF-AS MIR8087 DNAJC24 DCDC1 PAX6
ENSG00000281880 LOC124902847 PRRG4 TCP11L1 CSTF3 CSTF3-DT HIPK3 KIAA1549L C11orf91 ENSG00000284969 FBXO3 LINC02722 ABTB2 CAT ELF5 CD44 CD44-DT SLC1A2 SLC1A2-AS2 AC090692.2 LDLRAD3 RAG1 TRAF6 ENSG00000280331 TTC17
AC087276.2 AC068205.2 HSD17B12 EXT2 PRDM11 ENSG00000254427 LARGE2 PHF21A MIR4688 AMBRA1 AC018410.2 SPI1 MIR4487 RAPSN PTPMT1 FNBP4 PTPRJ CNOT12 AP000781.1 SSRP1 RTN4RL2 YPEL4 MED19 TMX2 TMX2-CTNND1
OR5BC1P LPXN GLYATL1-AS1 ENSG00000288788 FAM111B ENSG00000289635 FAM111A-DT LOC100422399 RN7SKP192 AP000640.1 MRPL16 MS4A1 TMEM216 CPSF7 SDHAF2 ENSG00000256591 LRRC10B MIR4488 AP003559.1 SYT7 LOC101927495 RPLP0P2 MIR1908 BEST1 ENSG00000279491
SCGB2A1 ASRGL1 AP003306.2 ROM1 EML3 GANAB INTS5 SNORA57 CSKMT ENSG00000255432 C11orf98 LRRN4CL ZBTB3 POLR2G CHRM1 PLAAT5 LGALS12 RNU6-45P COX8A ENSG00000256100 TRPT1 NUDT22 BAD GPR137 CATSPERZ
MIR7155 LINC02724 ENSG00000289058 NRXN2 RASGRP2 MIR6750 PPP2R5B MAJIN LOC105369344 DPF2 FRMD8 FAUP4 TALAM1 EHBP1L1 ENSG00000289339 KCNK7 MAP3K11 SIPA1 AP5B1 FIBP DRAP1 C11orf68 SART1 CNIH2 ENSG00000245156
AP001107.2 YIF1A CD248 BRMS1 B4GAT1 B4GAT1-DT SLC29A2 MRPL11 BBS1 ZDHHC24 ACTN3 RBM4B RCE1 C11orf86 MIR6860 RHOD ANKRD13D AP001885.2 AP003419.2 PPP1CA RPS6KB2 ENSG00000255949 ENSG00000231793 ACY3 ENSG00000254610
ENSG00000290995 NDUFS8 GLTC1 ENSG00000289908 LRP5 PPP6R3 GAL TESMIN CPT1A TPCN2 MYEOV CCND1 FGF19 ENSG00000255539 ENSG00000280089 KRTAP5-7 KRTAP5-14P ENSG00000284625 ALG1L9P RNF121 XNDC1N XNDC1N-ZNF705EP-ALG1L9P ENSG00000238048 ENSG00000276109 ENSG00000256633
MIR139 ENSG00000256007 P2RY6 ARHGEF17-AS1 RELT ENSG00000256148 PLEKHB1 RAB6A AP002770.1 DNAJB13 C2CD3 PPME1 P4HA3 P4HA3-AS1 AP001372.1 ENSG00000286943 NEU3 OR2AT2P OR2AT4 ENSG00000284722 AP001972.4 RPS3 SNORD15A SERPINH1 ENSG00000255326
AP001922.6 MAP6 LRRC32 AP003119.1 AP003119.3 ACER3 CAPN5 CLNS1A AP002812.3 INTS4 NDUFC2 NDUFC2-KCTD14 USP35 KCTD21 TENM4 CREBZF CCDC89 ME3 PRSS23 FZD4 FZD4-DT CTSC LOC101929174 CHORDC1 ENSG00000280367
ENSG00000261645 SMCO4 CEP295 MED17 FUT4 ENSG00000288789 AMOTL1 SRSF8 SESN3 FAM76B MAML2 CEP126 BIRC3 RPL21P96 DCUN1D5 PDGFD CWF19L2 POGLUT3 RPS2P39 ZC3H12C FDX1 ARHGAP20 LOC102723966 LOC100132078 BTG4
MIR34C MIR34B LAYN SIK2 RN7SKP273 ALG9 DLAT PIH1D2 NKAPD1 LINC02764 ZW10 LOC390251 ENSG00000256167 ENSG00000236437 APOA5 PAFAH1B2 ENSG00000254678 SIDT2 CEP164 AP000892.1 JAML KMT2A IFT46 ARCN1 DDX6
AP004609.3 BCL9L MIR4492 CENATAC ENSG00000255121 RPS25 TRAPPC4 ENSG00000283704 H2AX C2CD2L NLRX1 NHERF4 DRC12 CBL C1QTNF5 AP001360.3 LINC02744 AP001360.1 LOC107984399 OAF ARHGEF12 GRIK4 UBASH3B CLMP VWA5A
OR8G2P OR8G7P OR8D1 OR8B4 FYRD1 NRGN ENSG00000255045 VSIG2 ESAM-AS1 MSANTD2 MSANTD2-AS1 DDX25 PUS3 TIRAP DCPS TIRAP-AS1 KIRREL3-AS3 ETS1 MIR6090 FLI1 LOC101929538 BARX2 LINC01395 JAM3 ACAD8
THYN1 RAD52 ERC1 AC004803.1 MIR3649 AC005342.2 ENSG00000256721 AC005293.1 ENSG00000246627 ENSG00000256902 TEAD4 AC125807.2 AC005865.2 ENSG00000291189 ENSG00000250770 THCAT155 CRACR2A ENSG00000283138 TIGAR FERRY3 RAD51AP1 DYRK4 AKAP3 NDUFA9 ENSG00000255639
NTF3 AC005845.1 CD9 PLEKHG6 TNFRSF1A RN7SL391P VAMP1 NOP2 ACRBP ING4 AC125494.1 PTMS U47924.3 ATN1 LPCAT3 C1R C1RL C1RL-AS1 LOC100419928 RPS20P29 FOXJ2 LINC00937 ENSG00000284673 PHC1 AC006581.2
LINC00612 A2M-AS1 ENSG00000214826 LOC374443 CLEC2B SLC25A39P2 MAGOHB STYK1 YBX3 SMIM10L1 AC134349.1 ENSG00000255790 ETV6 MANSC1 BORCS5 LOH12CR2 MIR614 HEBP1 HTR7P1 AC023790.2 AC022276.1 AC092112.1 PLBD1 PLBD1-AS1 H4C16
WBP11 C12orf60 ART4 RERG EPS8 STRAP DERA ENSG00000256879 PYROXD1 SPX KCNJ8 ST8SIA1 C2CD5 ENSG00000250166 SOX5 LINC02909 DNAI7 ETFRF1 RNU4-67P SSPN SSPN-AS1 STK38L BMAL2 MRPS35 ENSG00000256377
AC009318.4 ERGIC2 ENSG00000258202 IPO8 AC012673.1 DDX11 DDX11-AS1 ENSG00000291250 RPL13AP22 ENSG00000256176 RPLP2P4 AC087588.3 ALG10 ENSG00000257718 LINC02406 KIF21A PDZRN4 AC006197.2 GXYLT1 ZCRB1 PRICKLE1 ENSG00000273015 ARID2 ENSG00000289229 AMIGO2
PCED1B PCED1B-AS1 ENSG00000257906 ENDOU VDR AC121338.2 COL2A1 SENP1 ASB8 ENSG00000258051 ENSG00000269514 ZNF641 AC090115.1 KANSL2 RND1 DRC2 RPL32P27 WNT10B AC011603.3 LMBR1L TUBA1A TROAP C1QL4 SPATS2 KCNH3
AC020612.4 FAIM2 MIR1293 LETMD1 SMAGP BIN2 AC068987.2 TMDD1 ANKRD33 ACVRL1 NR4A1AS ATG101 ENSG00000258036 ENSG00000257389 ENSG00000241146 TNS2 MIR6757 ITGB7 ESPL1 MYG1 MYG1-AS1 TARBP2 AC023509.3 CISTR HOXC6
AC023794.6 SMUG1 MIR148B ZNF385A AC079313.2 NCKAP1L PDE1B OR10AE3P AC009779.5 TMT1B ITGA7 ORMDL2 SARNP DNAJC14 TMEM198B PYM1 IKZF4 RPL41 SMARCC2 AC073896.4 ANKRD52 PAN2 STAT2 NACA ZBTB39
LRP1-AS COXFA4L2 R3HDM2 R3HDM2-DT INHBE GLI1 ARHGAP9 MARS1 MIR616 B4GALNT1 AGAP2 TSPAN31 CTDSP2 TAFA2 MON2 AVPR1A ENSG00000279444 RXYLT1 AC084357.2 MSRB3 ENSG00000255866 LINC02454 HMGA2-AS1 ENSG00000256083 RPL21P18
LLPH LLPH-DT ENSG00000225422 LINC02420 LINC02408 CPM ENSG00000257818 BEST3 RAB3IP RAB3IP-DT CNOT2 PRANCR PTPRB PTPRR ENSG00000236333 KCNC2 CAPS2 GLIPR1L1 AC121761.2 KRR1 PHLDA1 ENSG00000257839 LNCOG CSRP2 AC130415.1
PPP1R12A PPP1R12A-AS1 ACSS3 METTL25 CCDC59 AC091214.1 TMTC2 ENSG00000289384 DUSP6 AC024909.1 AC010201.3 AC010201.1 GALNT4 ENSG00000270344 POC1B-GALNT4 LINC02392 ENSG00000274647 ENSG00000289605 LINC02391 AC138123.1 LINC02412 ENSG00000257360 PLXNC1 AC073655.3 MIR7844
TMCC3 USP44 CDK17 AC007656.2 TMPO TMPO-AS1 SLC25A3 APAF1 IKBIP ACTR6 ENSG00000257489 GOLGA2P5 CHPT1 SYCP3 ENSG00000258230 RPL9P24 WASHC3 NUP37 PARPBP ENSG00000257415 AC012555.2 NFYB CHST11 C12orf75 NUAK1
CKAP4 TCP11L2 RIC8B ENSG00000257545 ABTB3 AC126177.3 ENSG00000257129 FICD LINC01498 SART3 ISCU TMEM119 SSH1 AC087893.2 SVOP ENSG00000279630 USP30 KCTD10 UBE3B GLTP AC007834.1 ANKRD13A ENSG00000280426 C12orf76 ARPC3
HVCN1 PPP1CC CCDC63 VHRT MIR6760 PHETA1 LINC02356 BRAP ACAD10 ENSG00000257767 ALDH2 TRAFD1 HECTD4 RPL6 OAS2 SLC8B1 ENSG00000257359 TBX5 TBX5-AS1 TBX3 ENSG00000287982 LINC00173 AC125603.1 TESC ENSG00000258285
FBXO21 NOS1 RFC5 VSIG10 PEBP1 LOC105370024 HSPB8 TMEM233 RN7SKP197 BICDL1 AC004263.1 SIRT4 COX6A1 ENSG00000111780 TRIAP1 GATC DYNLL1 SRSF9 NRAV COQ5 UNC119B ACADS OASL OASL2P AC069209.2
MIR7107 ENSG00000286586 LINC01089 BCL7A B3GNT4 LOC128125816 ENSG00000289831 RSRC2 KNTC1 HIP1R ENSG00000280138 KMT5A RILPL2 SNRNP35 AC145423.3 TMED2 ENSG00000247373 TCTN2 DNAH10 ENSG00000280354 NCOR2 ENSG00000280097 BRI3BP LINC02359 AC079949.1
AC079949.2 AC079949.5 ENSG00000256292 AC023595.1 AC130404.2 ENSG00000279388 ENSG00000256943 ENSG00000280311 ANKLE2 GOLGA3 ZNF605 LOC124903064 ZNF268 PSPC1 ST6GALNAC4P1 ZMYM2 GJA3 GJB2 CRYL1 IFT88 LOC105370103 EEF1AKMT1 SAP18 LOC124900339 ZDHHC20
ENSG00000230022 MICU2 FGF9 ENSG00000289860 SACS TNFRSF19 C1QTNF9B SPATA13 AL391560.2 CPAP MTMR6 NUP58 AL590787.1 ATP8A2 WASF3 AL159978.1 ENSG00000223782 USP12 ENSG00000230641 RPL21 ENSG00000234772 ENSG00000275294 RASL11A LINC00543 PAN3
ENSG00000261485 SLC46A3 MTUS2 ENSG00000232117 LINC00385 KATNAL1 ENSG00000237879 MEDAG B3GLCT AL138708.1 N4BP2L2 ENSG00000234535 LINC02343 CCNA1 RFXAP SMAD9 SUPT20H TRPC4 ENSG00000287477 LHFPL6 COG6 FOXO1 SUGT1P3 KBTBD6 KBTBD6-DT
MTRF1 FAM216B DNAJC15 ENSG00000276569 ENOX1 AL162713.1 AL162713.2 ENSG00000226519 SMIM2-AS1 ENSG00000230731 GTF2F2 AL138963.4 SLC25A30 ENSG00000251015 COG3 ZC3H13 CPB2-AS1 LCP1 LRRC63 LRCH1 SUCLA2 SUCLA2-AS1 NUDT15 MED4 ITM2B
RB1 RB1-DT RCBTB2 AL157813.1 ENSG00000287599 ENSG00000289900 AL161421.1 MLNR CAB39L PHF11 SPRYD7 ENSG00000275559 ENSG00000276089 ENSG00000186047 FAM124A ENSG00000279677 NEK5 LOC101929657 VPS36 CKAP2 CKAP2-DT ENSG00000250299 ENSG00000273784 MIR759 DIAPH3
PCDH9 DACH1 TBC1D4 LMO7 LMO7-AS1 FBXL3 MYCBP2-AS1 AC001226.1 MYCBP2 LOC127898562 SLAIN1 MIR3665 NDFIP2 NDFIP2-AS1 SLITRK5 MIR4500HG TGDS CLDN10 RAP2A FTLP8 FARP1 STK24 ENSG00000224418 CLYBL PCCA
ENSG00000274605 TMTC4 ENSG00000289594 FGF14-IT1 FGF14-AS2 TEX30 EFNB2 ARGLU1 ENSG00000272274 AL359436.1 ABHD13 TNFSF13B LOC101927712 MIR8073 COL4A2-AS2 RAB20 NAXD NAXD-AS1 LINC00567 ARHGEF7-AS2 AL356740.2 F7 PROZ PCID2 LDHBP1
DCUN1D2 SLC9D1 TFDP1 TMEM255B GAS6 GAS6-DT LINC00454 C13orf46 RASA3 UPF3A ENSG00000259060 EGILA ENSG00000259130 RNASE7 NDRG2 ARHGEF40 ZNF219 METTL3 TRAV3 TRDV2 TRDV3 TRAJ7 MMP14 PRMT5 PRMT5-DT
